GO term: astrocyte projection
Species: Macaca mulatta
Database: Gene Ontology annotations
Description: A prolongation or process extending from the soma of an astrocyte and wrapping around neurons.
Identifier: GO:0097449
Synonyms: astrocyte process
Parent terms: is a glial cell projection
Child terms with annotated genes: astrocyte end-foot (6)
Aspect: cellular component
Evidence codes: IEA electronic annotation

Genes annotated directly: located in, IEA (6):
ATP1B2 GFAP KCNJ10 PINK1 SLC1A2 SLC7A11

Further genes annotated to more specific terms (4):
ADGRG1, CLCN2, HEPACAM, MLC1
